Organism: Caenorhabditis elegans
Source: Alliance of Genome Resources curated wild-type expression

Genes expressed here (6):
- vab-15 (Homeobox protein vab-15): (Nematoda Life Stage, expression assay) PMID:28716930
- abl-1 (F-actin binding domain-containing protein;Tyrosine-protein kinase;Tyrosine-protein kinase abl-1): (Nematoda Life Stage, in situ reporter) PMID:27780040
- sem-5 (Sex muscle abnormal protein 5): (Nematoda Life Stage, expression assay) PMID:27780040
- arx-2 (Actin-related protein 2): (Nematoda Life Stage, expression assay) PMID:28602951; (Nematoda Life Stage, expression assay) PMID:27780040
- wve-1 (WH2 domain-containing protein;Wiskott-Aldrich syndrome protein family member): (Nematoda Life Stage, expression assay) PMID:27780040
- wsp-1 (CRIB domain-containing protein): (Nematoda Life Stage, expression assay) PMID:27780040; (Nematoda Life Stage, expression assay) PMID:28602951

Further genes annotated to more specific terms (32):
ani-1, apr-1, cam-1, cdh-3, cdh-4, ceh-13, ceh-20, cki-1, cor-1, dpy-19, dsh-2, ect-2, egl-46, hlh-2, lin-14, lin-26, lin-32, lin-39, mab-5, mig-15, mig-2, mig-21, mig-5, mom-5, pig-1,
pop-1, prkl-1, pry-1, toe-2, unc-40, unc-73, vang-1

Structure: Q cell
One of a pair of lateral neuroblasts that migrate separately within the body cavity during larval stages to produce a variety of cell types.
Identifier: WBbt:0008598
Parent terms: is a blast cell
Child terms with annotated genes: QR (32); QL (32)
